protein modification process
Candida parapsilosis CDC317, Gene Ontology annotations

The covalent alteration of one or more amino acids occurring in proteins, peptides and nascent polypeptides (co-translational, post-translational modifications). Includes the modification of charged tRNAs that are destined to occur in a protein (pre-translation modification).

Identifier: GO:0036211
Synonyms: cellular protein modification process; process resulting in protein modification; protein modification
Parent terms: is a protein metabolic process; is a macromolecule modification
Child terms with annotated genes: protein phosphorylation (94); protein dephosphorylation (12); protein lipidation (1); protein deglycosylation (2); protein alkylation (3); protein dealkylation (1); protein histidyl modification to diphthamide (1); peptidyl-methionine modification (2); peptidyl-proline modification (8); metal incorporation into metallo-sulfur cluster (1); protein prenylation (2); N-terminal protein amino acid modification (4); protein acylation (3); post-translational protein modification (15)
Aspect: biological process
Evidence codes: IEA electronic annotation

Genes annotated directly: acts upstream of or within, IEA (8):
CPAR2_601200 UBA1 CPAR2_403050 CPAR2_401250 CPAR2_805230 VPS23 CPAR2_108550 CPAR2_201070

Further genes annotated to more specific terms (141):
- AKL1 (serine/threonine protein kinase)
- ATG1 (serine/threonine protein kinase)
- BCK1 (mitogen-activated protein kinase kinase kinase)
- BET4 (Rab geranylgeranyltransferase)
- BUB1 (protein kinase)
- CAK1 (cyclin-dependent protein kinase-activating kinase)
- CBK1 (serine/threonine protein kinase)
- CDC14 (phosphoprotein phosphatase)
- CDC15 (serine/threonine protein kinase)
- CDC28 (cyclin-dependent serine/threonine-protein kinase)
- CDC5 (polo kinase)
- CEK1 (mitogen-activated serine/threonine-protein kinase)
- CEK2 (Cek2p)
- CHK1 (Chk1p)
- CKA1 (casein kinase 2 catalytic subunit)
- CKA2 (casein kinase 2 catalytic subunit)
- CLA4 (serine/threonine protein kinase)
- CMK1 (protein kinase)
- CPAR2_103760 (serine/threonine protein kinase)
- CPAR2_105390 (triacylglycerol lipase)
- CPAR2_105560 (uncharacterized protein)
- CPAR2_107760 (protein kinase)
- CPAR2_108180 (putative ubiquitin-specific protease)
- CPAR2_108840 (putative serine/threonine protein kinase)
- CPAR2_202190 (S-adenosylmethionine-dependent methyltransferase)
- CPAR2_202630 (peptidylprolyl isomerase family protein)
- CPAR2_205070 (serine/threonine protein kinase)
- CPAR2_206310 (ubiquitin-specific protease)
- CPAR2_207040 (TFIIH complex serine/threonine-protein kinase subunit)
- CPAR2_207170 (serine/threonine protein kinase)
- CPAR2_207500 (uncharacterized protein)
- CPAR2_208870 (uncharacterized protein)
- CPAR2_211130 (GSK family serine/threonine-protein kinase)
- CPAR2_211240 (protein kinase)
- CPAR2_211960 (ubiquitin-specific protease)
- CPAR2_212760 (non-specific serine/threonine protein kinase)
- CPAR2_300890 (tyrosine/serine/threonine protein phosphatase)
- CPAR2_301160 (uncharacterized protein)
- CPAR2_301490 (N-terminal protein methyltransferase)
- CPAR2_301780 (putative protein kinase)
- CPAR2_302540 (serine/threonine protein kinase)
- CPAR2_401220 (peptide alpha-N-acetyltransferase)
- CPAR2_401830 (serine/threonine protein kinase)
- CPAR2_402430 (uncharacterized protein)
- CPAR2_403150 (uncharacterized protein)
- CPAR2_404320 (casein kinase)
- CPAR2_405050 (uncharacterized protein)
- CPAR2_405120 (cyclin-dependent serine/threonine protein kinase)
- CPAR2_405710 (putative serine/threonine protein kinase)
- CPAR2_406290 (serine/threonine protein kinase)
- CPAR2_407450 (ubiquitin-specific protease)
- CPAR2_407470 (ubiquitin-specific protease)
- CPAR2_407620 (putative peptidylprolyl isomerase)
- CPAR2_407630 (uncharacterized protein)
- CPAR2_502490 (serine/threonine protein kinase)
- CPAR2_502930 (peptidylprolyl isomerase)
- CPAR2_503020 (serine/threonine protein kinase)
- CPAR2_503500 (uncharacterized protein)
- CPAR2_602180 (serine/threonine/tyrosine protein kinase)
- CPAR2_602210 (uncharacterized protein)
- CPAR2_603750 (uncharacterized protein)
- CPAR2_700600 (E3 ubiquitin-protein ligase)
- CPAR2_700710 (PDPK1 family serine/threonine-protein kinase)
- CPAR2_701900 (uncharacterized protein)
- CPAR2_702870 (putative serine/threonine protein kinase)
- CPAR2_801360 (protein kinase)
- CPAR2_802500 (uncharacterized protein)
- CPAR2_804940 (uncharacterized protein)
- CPAR2_806480 (serine/threonine protein kinase)
- CPAR2_806780 (uncharacterized protein)
- CPAR2_807440 (RBR-type E3 ubiquitin transferase)
- CPAR2_807940 (E3 ubiquitin-protein ligase)
- CPP1 (tyrosine/serine/threonine protein phosphatase)
- CPR3 (peptidylprolyl isomerase)
- CPR6 (peptidylprolyl isomerase)
- CRK1 (cyclin-dependent serine/threonine protein kinase)
- CSK1 (mitogen-activated protein kinase)
- CYP1 (peptidylprolyl isomerase)
- CYP5 (peptidylprolyl isomerase family protein)
- DBF2 (serine/threonine-protein kinase)
- DOA4 (ubiquitin-specific protease)
- DOT4 (ubiquitin-specific protease)
- DUN1 (serine/threonine protein kinase)
- FUN31 (serine/threonine protein kinase)
- GCN2 (serine/threonine-protein kinase)
- GIN4 (protein kinase)
- HOG1 (mitogen-activated protein kinase)
- HRK1 (putative serine/threonine protein kinase)
- HSL1 (protein kinase)
- HST7 (mitogen-activated protein kinase kinase)
- IME2 (protein kinase)
- IPL1 (aurora kinase)
- IRE1 (bifunctional endoribonuclease/protein kinase)
- KIC1 (putative serine/threonine protein kinase)
- KIN2 (serine/threonine protein kinase)
- KIN3 (serine/threonine protein kinase)
- KNS1 (serine/threonine protein kinase)
- KSP1 (putative serine/threonine protein kinase)
- MIH1 (putative tyrosine protein phosphatase)
- MKC1 (mitogen-activated serine/threonine-protein kinase)
- MKK2 (mitogen-activated protein kinase kinase)
- MPS1 (serine/threonine/tyrosine protein kinase)
- NMT1 (glycylpeptide N-tetradecanoyltransferase)
- NPR1 (serine/threonine protein kinase)
- PAN3 (Pan3p)
- PBS2 (mitogen-activated protein kinase kinase)
- PHO85 (cyclin-dependent serine/threonine-protein kinase)
- PKC1 (protein kinase C)
- PKH3 (protein kinase)
- PPE1 (carboxylesterase-mitochondrial 37S ribosomal protein YmS2)
- PRK1 (serine/threonine protein kinase)
- PRR2 (Prr2p)
- PTC1 (type 2C protein phosphatase)
- PTC2 (type 2C protein phosphatase)
- PTC5 (type 2C protein phosphatase)
- PTC6 (type 2C protein phosphatase)
- PTK2 (protein kinase)
- PTP1 (tyrosine protein phosphatase)
- PTP2 (tyrosine protein phosphatase)
- RAD53 (serine/threonine/tyrosine protein kinase)
- RAM2 (bifunctional protein farnesyltransferase/protein geranylgeranyltransferase)
- RCK2 (serine/threonine protein kinase)
- RIM15 (protein kinase)
- RIO2 (protein kinase)
- ROT2 (glucan 1,3-alpha-glucosidase ROT2)
- SCH9 (serine/threonine protein kinase)
- SHA3 (putative serine/threonine protein kinase)
- SNF1 (AMP-activated serine/threonine-protein kinase catalytic subunit)
- SSK2 (mitogen-activated protein kinase kinase kinase)
- SSN3 (cyclin-dependent serine/threonine protein kinase)
- STE11 (mitogen-activated protein kinase kinase kinase)
- SWE1 (tyrosine protein kinase)
- TPK1 (cAMP-dependent protein kinase catalytic subunit TPK1)
- TPK2 (cAMP-dependent protein kinase catalytic subunit)
- UBP13 (ubiquitin-specific protease)
- VPS15 (ubiquitin-binding serine/threonine protein kinase)
- YAK1 (serine/threonine protein kinase)
- YCK2 (serine/threonine protein kinase)
- YFH1 (ferroxidase)
- YUH2 (Yuh2p)
- YVH1 (tyrosine protein phosphatase)
